# Fanconi anemia complementation group R

Organism: Rattus norvegicus
Source: Alliance of Genome Resources disease annotations
Evidence codes: IEA electronic annotation

A Fanconi anemia that has material basis in heterozygous mutation in the RAD51 gene on chromosome 15q15.

Associated genes (1):
- Rad51 (RAD51 recombinase): implicated via orthology, IEA based on RAD51 (Hsa)

Identifier: DOID:0111090
Synonyms: Fanconi anemia of complementation group R; FANCR
Parent terms: is a autosomal dominant disease; is a Fanconi anemia
